# PMC9052922-2020 267096 NAPOLI TABS7 SUPPL.xlsx-EnrichR PT-POU2F1 Bound POU2F1

Organism: Homo sapiens
Source: Enrichr library Rummagene transcription factors
Set type: gene sets mined from supplementary tables of open-access papers
Resource: https://rummagene.com/

Genes (18):
DDX18, LY86, REL, SYK, SMARCB1, IDE, ILDR1, CDCA7, ETAA1, DMD, SRSF10, XPO1, MIS18BP1, RUVBL1, FBXO4, CDCA7L, CDK14, POU2F1

Study: PMC9052922
